# Mutagen sensitivity

Organism: Homo sapiens
Source: Enrichr library Rare Diseases AutoRIF Gene Lists
Set type: genes associated with a disease
Resource: https://amp.pharm.mssm.edu/geneshot/

Genes (114):
- ACR (acrosin)
- ERBB2 (erb-b2 receptor tyrosine kinase 2)
- TOP2A (DNA topoisomerase II alpha)
- IRS1 (insulin receptor substrate 1)
- F2 (coagulation factor II, thrombin)
- SRC (SRC proto-oncogene, non-receptor tyrosine kinase)
- GSTP1 (glutathione S-transferase pi 1)
- KIT (KIT proto-oncogene, receptor tyrosine kinase)
- PAH (phenylalanine hydroxylase)
- MPG (N-methylpurine DNA glycosylase)
- NPS (neuropeptide S)
- MARCO (macrophage receptor with collagenous structure)
- CD59 (CD59 molecule (CD59 blood group))
- DBP (D-box binding PAR bZIP transcription factor)
- SRM (spermidine synthase)
- RAD51 (RAD51 recombinase)
- XRCC6 (X-ray repair cross complementing 6)
- TOX (thymocyte selection associated high mobility group box)
- CD4 (CD4 molecule)
- RAD1 (RAD1 checkpoint DNA exonuclease)
- ATR (ATR checkpoint kinase)
- XRCC1 (X-ray repair cross complementing 1)
- CYP3A5 (cytochrome P450 family 3 subfamily A member 5)
- MNT (MAX network transcriptional repressor)
- CEACAM5 (CEA cell adhesion molecule 5)
- EFS (embryonal Fyn-associated substrate)
- PGR (progesterone receptor)
- POLE (DNA polymerase epsilon, catalytic subunit)
- EPO (erythropoietin)
- C3 (complement C3)
- ERCC6 (ERCC excision repair 6, chromatin remodeling factor)
- NAT2 (N-acetyltransferase 2)
- KY (kyphoscoliosis peptidase)
- TERT (telomerase reverse transcriptase)
- CYP3A4 (cytochrome P450 family 3 subfamily A member 4)
- CASP3 (caspase 3)
- HP (haptoglobin)
- OGT (O-linked N-acetylglucosamine (GlcNAc) transferase)
- BCR (BCR activator of RhoGEF and GTPase)
- CA2 (carbonic anhydrase 2)
- ADA (adenosine deaminase)
- EXO1 (exonuclease 1)
- EPHX1 (epoxide hydrolase 1)
- WRN (WRN RecQ like helicase)
- RAD52 (RAD52 DNA repair protein)
- FANCC (FA complementation group C)
- CYP2E1 (cytochrome P450 family 2 subfamily E member 1)
- TF (transferrin)
- NMU (neuromedin U)
- APEX1 (apurinic/apyrimidinic endodeoxyribonuclease 1)
- CPM (carboxypeptidase M)
- TP53 (tumor protein p53)
- BLM (BLM RecQ like helicase)
- ATM (ATM serine/threonine kinase)
- MUSK (muscle associated receptor tyrosine kinase)
- OAT (ornithine aminotransferase)
- ERCC2 (ERCC excision repair 2, TFIIH core complex helicase subunit)
- GSTM1 (glutathione S-transferase mu 1)
- MSH2 (mutS homolog 2)
- NODAL (nodal growth differentiation factor)
- APC (APC regulator of Wnt signaling pathway)
- BRCA2 (BRCA2 DNA repair associated)
- CYP1A1 (cytochrome P450 family 1 subfamily A member 1)
- AGT (angiotensinogen)
- ADM (adrenomedullin)
- SARS1 (seryl-tRNA synthetase 1)
- PHIP (PHIP subunit of CUL4-Ring ligase complex)
- RAD18 (RAD18 E3 ubiquitin protein ligase)
- FANCD2 (FA complementation group D2)
- CD34 (CD34 molecule)
- SSB (small RNA binding exonuclease protection factor La)
- MLH1 (mutL homolog 1)
- GAL (galanin and GMAP prepropeptide)
- BAD (BCL2 associated agonist of cell death)
- FEN1 (flap structure-specific endonuclease 1)
- PCNA (proliferating cell nuclear antigen)
- TYR (tyrosinase)
- TNF (tumor necrosis factor)
- MGMT (O-6-methylguanine-DNA methyltransferase)
- GADD45A (growth arrest and DNA damage inducible alpha)
- APRT (adenine phosphoribosyltransferase)
- GSTT1 (glutathione S-transferase theta 1)
- CDKN2A (cyclin dependent kinase inhibitor 2A)
- GPT (glutamic--pyruvic transaminase)
- COIL (coilin)
- RAD50 (RAD50 double strand break repair protein)
- TARS1 (threonyl-tRNA synthetase 1)
- XPA (XPA, DNA damage recognition and repair factor)
- GAN (gigaxonin)
- ALDH1A1 (aldehyde dehydrogenase 1 family member A1)
- CDKN1A (cyclin dependent kinase inhibitor 1A)
- TG (thyroglobulin)
- FAS (Fas cell surface death receptor)
- DDT (D-dopachrome tautomerase)
- MYC (MYC proto-oncogene, bHLH transcription factor)
- H2AX (H2A.X variant histone)
- BCL2 (BCL2 apoptosis regulator)
- MIP (major intrinsic protein of lens fiber)
- RET (ret proto-oncogene)
- FANCG (FA complementation group G)
- PARP1 (poly(ADP-ribose) polymerase 1)
- MKI67 (marker of proliferation Ki-67)
- CD19 (CD19 molecule)
- CD5 (CD5 molecule)
- RHO (rhodopsin)
- XRCC3 (X-ray repair cross complementing 3)
- C2 (complement C2)
- ERCC1 (ERCC excision repair 1, endonuclease non-catalytic subunit)
- HPRT1 (hypoxanthine phosphoribosyltransferase 1)
- BAX (BCL2 associated X, apoptosis regulator)
- CYP1A2 (cytochrome P450 family 1 subfamily A member 2)
- BRCA1 (BRCA1 DNA repair associated)
- PAM (peptidylglycine alpha-amidating monooxygenase)
- EGFR (epidermal growth factor receptor)
